Organism: Homo sapiens
Source: Harmonizome dataset JASPAR Predicted Transcription Factor Targets
Set type: transcription factor
Association: target gene-transcription factor associations predicted using known transcription factor binding site motifs
Measurement: association by computational motif search

Genes (5):
VAMP7 PRSS35 SPTLC1 CCL28 ATP6V0A2

Set: T
T, brachyury homolog (mouse). The protein encoded by this gene is an embryonic nuclear transcription factor that binds to a specific DNA element, the palindromic T-site. It binds through a region in its N-terminus, called the T-box, and effects transcription of genes required for mesoderm formation and differentiation. The protein is localized to notochord-derived cells. Two transcript variants encoding different isoforms have been found for this gene. [provided by RefSeq, Jul 2012] (NCBI Entrez Gene Database, 6862)
Link: http://www.ncbi.nlm.nih.gov/gene/6862
